Compounds and their targets, Probes & Drugs
Organism: Homo sapiens
Each line gives the genes, then the name.

P4HB (covalent; biochemical pActivity 6.08) -> PD168536
P4HB (covalent; biochemical pActivity 6.15) -> PD168486
P4HB (covalent; biochemical pActivity 6.15) -> PD168532
P4HB (covalent; biochemical pActivity 6.16) -> PD168501
P4HB (covalent; biochemical pActivity 6.17) -> PD168492
P4HB (covalent; biochemical pActivity 6.17) -> PD168520
P4HB (covalent; biochemical pActivity 6.18) -> PD168504
P4HB (covalent; biochemical pActivity 6.19) -> PD168475
P4HB (covalent; biochemical pActivity 6.21) -> PD168509
P4HB (covalent; biochemical pActivity 6.24) -> PD168505
P4HB (covalent; biochemical pActivity 6.25) -> PD168506
P4HB (covalent; biochemical pActivity 6.28) -> PD168533
P4HB (covalent; biochemical pActivity 6.29) -> PD168522
P4HB (covalent; biochemical pActivity 6.39) -> PD168514
P4HB (covalent; biochemical pActivity 6.41) -> PD168500
P4HB (covalent; biochemical pActivity 6.44) -> PD168493
P4HB (covalent; biochemical pActivity 6.46) -> PD168490
P4HB (covalent; biochemical pActivity 6.46) -> PD168531
P4HB (covalent; biochemical pActivity 6.47) -> PD168484
P4HB (covalent; biochemical pActivity 6.47) -> PD168534
P4HB (covalent; biochemical pActivity 6.48) -> PD168481
P4HB (covalent; biochemical pActivity 6.52) -> PD168474
P4HB (covalent; biochemical pActivity 6.52) -> PD168517
P4HB (covalent; biochemical pActivity 6.54) -> PD168507
P4HB (covalent; biochemical pActivity 6.54) -> PD168535
P4HB (covalent; biochemical pActivity 6.57) -> PD168491
P4HB (covalent; biochemical pActivity 6.64) -> PD168479
P4HB (covalent; biochemical pActivity 6.64) -> PD168483
P4HB (covalent; biochemical pActivity 6.74) -> NSC-370284
P4HB (covalent; biochemical pActivity 6.89) -> PD168480
P4HB (covalent; biochemical pActivity 7.04) -> PD168482
P4HB (covalent; biochemical pActivity 7.64) -> PD168498
P4HTM (biochemical pActivity 4.41) -> PD242604
P4HTM (biochemical pActivity 6.72); P4HA1 (biochemical pActivity 6.46) -> PD086195
PA (biochemical pActivity 4.04) -> TRENBOLONE ACETATE
PA (biochemical pActivity 4.82; cellular pActivity 5.49); POL (biochemical pActivity 6.07); RNASEH1 (biochemical pActivity 6.92) -> PD119167
PA (biochemical pActivity 5.28) -> GSK184072
PA (biochemical pActivity 6.37; cellular pActivity 6.07) -> L-742,001 (hydrochloride)
PA (biochemical pActivity 8.3) -> S-033188
PA (cellular pActivity 4.62) -> Pyromeconic acid
